Organism: Mus musculus
Source: Rat Genome Database disease ontology annotations
Evidence codes: IAGP association of genotype and phenotype; IEP expression pattern; IMP mutant phenotype; ISO sequence orthology

Genes annotated directly (26):
- Akt1 (Akt serine/threonine kinase 1): ISO from CTD PMID:17942926
- Mir155 (microRNA 155): ISO PMID:30072583
- Csf1r (colony stimulating factor 1 receptor): severity, ISO PMID:32717306
- Cd44 (CD44 antigen): ISO from CTD PMID:28255344
- Axin2 (axin 2): ISO PMID:11809809
- Pold1 (polymerase (DNA directed), delta 1, catalytic subunit): ISO from ClinVar PMID:25741868
- Apc (APC, WNT signaling pathway regulator): IAGP from MouseDO; ISO from ClinVar PMID:10051640; ISO from ClinVar PMID:10077047; 31 more
- Msh3 (mutS homolog 3): ISO from CTD
- Abcb1a (ATP-binding cassette, sub-family B member 1A): IEP PMID:12615699
- Grem1 (gremlin 1, DAN family BMP antagonist): ISO from CTD PMID:22561515
- Pole (polymerase (DNA directed), epsilon): ISO from ClinVar PMID:16699561; ISO from ClinVar PMID:20951805
- F5 (coagulation factor V): ISO from CTD PMID:25200834
- Cyp26a1 (cytochrome P450, family 26, subfamily a, polypeptide 1): ISO from CTD PMID:16885356
- Fmo3 (flavin containing monooxygenase 3): ISO from CTD PMID:17559352
- Lrg1 (leucine-rich alpha-2-glycoprotein 1): ISO from CTD PMID:25200834
- Ptgs2 (prostaglandin-endoperoxide synthase 2): ISO from CTD PMID:17942926
- Itih4 (inter alpha-trypsin inhibitor, heavy chain 4): ISO from CTD PMID:25200834
- Ihh (Indian hedgehog): IEP PMID:25307863
- Mutyh (mutY DNA glycosylase): ISO from ClinVar PMID:10612827; ISO from ClinVar PMID:11818965; ISO PMID:11818965; 6 more
- Sod2 (superoxide dismutase 2, mitochondrial): ISO from CTD PMID:12907644
- Plcg1 (phospholipase C, gamma 1): ISO PMID:8174133
- Mcc (mutated in colorectal cancers): ISO from CTD PMID:8071957
- Egfr (epidermal growth factor receptor): ISO from CTD PMID:25200834
- Hdac2 (histone deacetylase 2): treatment, IMP PMID:24218540
- Stk11 (serine/threonine kinase 11): ISO from ClinVar PMID:25741868
- Nthl1 (nth (endonuclease III)-like 1 (E.coli)): ISO from CTD PMID:25938944

Further genes annotated to more specific terms (9):
- Atm (ataxia telangiectasia mutated)
- Bmpr1a (bone morphogenetic protein receptor, type 1A)
- Brca1 (breast cancer 1, early onset)
- Brca2 (breast cancer 2, early onset)
- Ctnna1 (catenin alpha 1)
- Ctnnb1 (catenin beta 1)
- Rabl3 (RAB, member RAS oncogene family-like 3)
- Rnf43 (ring finger protein 43)
- Vdr (vitamin D (1,25-dihydroxyvitamin D3) receptor)

Disease: familial adenomatous polyposis
An intestinal disease that is characterized by predisposition to colon cancer.
Identifier: DOID:0050424
Synonyms: adenomatous colonic polyposis; adenomatous intestinal polyposis; adenomatous polyposis coli; Adenomatous Polyposis Colus; Adenomatous Polyposis of the Colon; APC
Parent terms: is a autosomal genetic disease; is a Cronkhite-Canada syndrome; is a Adenomatous Polyps; is a Hereditary Neoplastic Syndromes; is a Colorectal Neoplasms
Child terms with annotated genes: familial adenomatous polyposis 1 (3); familial adenomatous polyposis 2 (5); familial adenomatous polyposis 3 (1); familial adenomatous polyposis 4 (1); hereditary desmoid disease (2); hereditary mixed polyposis syndrome (5); Sessile Serrated Polyposis Cancer Syndrome (1); Attenuated Familial Adenomatous Polyposis (1); Gardner Syndrome (1)
